myotome
Danio rerio, FishEnrichr library Phenotype GeneRIF Predicted zscore

Set type: genes predicted for the term from their co-expression with genes already linked to it

Genes (99):
paics nom1 gli2b panx1a hes3 dpy30 frem1b gli2a cdkn1ca fzd7a msgn1 her1 lamb1a mespba cyp26a1 rbmx vangl2 pes1 sae1 igf2bp1 fgf3 ptch2 plod1a yap1 prdm1a
net1 fbl nkx2.7 efnb2b wnt8a alcamb snu13b prickle1a tfap2c fzd7b sulf1 lama1 wnt5b rax hoxc9a sp9 foxi1 crabp2b cers2b fbn3 hoxb1a arf1 gar1 myf5 greb1
lft1 bmp2b wnt3a hdac1 fgfr1a znfl1 snai1b cyp26c1 snai1a her8a ripply1 nog1 smo etv4 dld hoxd4a cdx1a elavl1a cyp2aa9 foxd3 fgf4 chrd ryk selenoh nop10
nucleolin metap2b gli1 otx2a hspb1 bms1 fgf8a ruvbl2 hmcn2 apela hes6 sec31a cdx4 meox1 kif7 rarab olig4 ssrp1a her7 pax3b smarca4a etv5b dlx3b tbxta
